Compound: floxuridine
Species: Homo sapiens
Database: DSigDB
Evidence: approved drug, ChEMBL activity

Targets (6):
- CYP1A2 (cytochrome P450 family 1 subfamily A member 2)
- CYP2C19 (cytochrome P450 family 2 subfamily C member 19)
- CYP2C9 (cytochrome P450 family 2 subfamily C member 9)
- CYP2D6 (cytochrome P450 family 2 subfamily D member 6 (gene/pseudogene))
- CYP3A4 (cytochrome P450 family 3 subfamily A member 4)
- IDH1 (isocitrate dehydrogenase (NADP(+)) 1): Potency 461.1 nM
